Organism: Homo sapiens
Source: Harmonizome dataset HMDB Metabolites of Enzymes
Set type: metabolite
Association: protein-metabolite associations by manual literature curation
Measurement: association by literature curation

Genes (39):
PIGV, PIGM, GBGT1, PIGA, PIGP, PIGC, PIGG, PLEKHA8P1, PIGN, PIGW, B3GALT5, PIGK, PIGQ, PIGH, GBA2, GPAA1, NPC2, PIGY, LBP, PIGS, PIGO, PLEKHA8, GLTP, PIGX, GLTPD2,
PIGB, PIGU, CPTP, GM2A, PIGL, CD1E, CD1B, CD1D, CD1A, CD1C, PIGT, PIGZ, B3GNT5, PIGF

Set: Ganglioside GQ1c (d18:1/20:0)
Link: http://www.hmdb.ca/metabolites/HMDB11953
